GO term: positive regulation of guanylate cyclase activity
Species: Gallus gallus
Database: Gene Ontology annotations
Description: Any process that activates or increases the frequency, rate or extent of guanylate cyclase activity.
Identifier: GO:0031284
Synonyms: up regulation of guanylate cyclase activity; up-regulation of guanylate cyclase activity; upregulation of guanylate cyclase activity
Parent terms: is a positive regulation of cyclase activity; is a positive regulation of lyase activity; is a positive regulation of purine nucleotide biosynthetic process
Aspect: biological process
Evidence codes: ISS sequence or structural similarity

Genes annotated directly (1):
- GUCA1A (guanylate cyclase activator 1A): involved in, ISS
